Organism: Gallus gallus
Source: miRDB v6.0
Method: targets predicted by MirTarget, scored from 50 to 100; a score above 80 is most likely real

Predicted targets, score 80 to 90 (5):
NKRF, VSNL1, AGAP1, MAPK1IP1L, ARL4A

Predicted targets, score 90 to 100 (1):
TM2D2

Transcript models since retired from RefSeq, score 80 or more (4):
- XM_015299973
- XM_015286586
- XM_015286588
- XM_004936482

microRNA: gga-miR-12275-3p
